Organism: Homo sapiens
Source: miEAA, miRTarBase mature

microRNAs (36):
- hsa-miR-1-3p
- hsa-miR-1231
- hsa-miR-1277-5p
- hsa-miR-130a-3p
- hsa-miR-132-3p
- hsa-miR-136-3p
- hsa-miR-15a-5p
- hsa-miR-16-5p
- hsa-miR-181a-5p
- hsa-miR-190a-3p
- hsa-miR-194-5p
- hsa-miR-21-5p
- hsa-miR-223-5p
- hsa-miR-26b-5p
- hsa-miR-335-5p
- hsa-miR-3529-3p
- hsa-miR-374a-3p
- hsa-miR-3924
- hsa-miR-3926
- hsa-miR-4288
- hsa-miR-4704-5p
- hsa-miR-4766-5p
- hsa-miR-4783-5p
- hsa-miR-5011-5p
- hsa-miR-511-3p
- hsa-miR-548s
- hsa-miR-555
- hsa-miR-5580-3p
- hsa-miR-574-5p
- hsa-miR-632
- hsa-miR-6748-5p
- hsa-miR-6759-5p
- hsa-miR-6793-5p
- hsa-miR-6867-5p
- hsa-miR-933
- hsa-miR-96-5p

microRNA set: SOX5
